Organism: Homo sapiens
Source: miEAA, miRTarBase mature

microRNAs (1):
hsa-miR-378a-3p

microRNA set: Gzmb
